Organism: Homo sapiens
Source: MSigDB 2026.2.Hs, GO biological process

Members (27):
RORB, SOX9, PROM1, TULP1, OLFM3, AGTPBP1, TH, SOX8, RDH13, SAMD11, BBS4, RPGR, THY1, SAMD7, NKD1, SDK2, NRL, DSCAM, DZANK1, RAB37, CRB2, VEGFA, MYO7A, STAT3, PPP2R3A,
CEP290, RP1

Set: GOBP_EYE_PHOTORECEPTOR_CELL_DIFFERENTIATION
eye photoreceptor cell differentiation
Exact source: GO:0001754
